Organism: Homo sapiens
Source: Harmonizome dataset HMDB Metabolites of Enzymes
Set type: metabolite
Association: protein-metabolite associations by manual literature curation
Measurement: association by literature curation

Genes (34):
APOA1, APOA4, APOA5, APOB, APOC3, APOE, CD36, CEL, CES1, CETP, CPT1A, CPT1B, CPT2, DGAT1, DGAT2, LIPA, LIPC, LIPE, LIPF, LIPG, LPL, MGLL, MOGAT1, MOGAT2, MOGAT3,
MTTP, P4HB, PLB1, PNLIP, PNLIPRP1, PNLIPRP2, PNPLA3, PNPLA4, SLC27A1

Gene set: TG(16:1(9Z)/20:3(5Z,8Z,11Z)/20:2n6)
Link: http://www.hmdb.ca/metabolites/HMDB48686
